MAPK12 (mitogen-activated protein kinase 12)
Homo sapiens, KEA3, GTEx.coexp library

Content: genes co-expressed with the kinase across GTEx samples

Co-expressed genes (300):
ILRUN, SEMA6C, FXR2, HJV, MRLN, C19orf47, MYO18A, MTLN, EIF2B3, KLHL30, FTCDNL1, TOB1-AS1, FZD9, EGLN1, MYL1, AMPD1, DDIT4L, KLHL34, KLHL41, TRIM52-AS1, ART3, PRKAR2A, ATP2A1-AS1, SIX4, RWDD2B,
CACNB1, PPP1R27, RTN2, ENO3, VHRT, SCHIP1, ADSS1, FBP2, RASA4B, PHKG1, EPM2A, OGFOD1, KPNA3, C15orf61, CAP2, SLC36A2, VGLL2, BIN1, YIPF7, MYF6, CHRND, PFKM, ACTA1, KPNA1, PGPEP1L,
CAVIN4, MRPL14, KEAP1, CHRNA10, BRF2, FXR1, ASB2, CACNG1, CACNG6, SYPL2, ENDOG, KLHL33, SNORD116-12, DGCR6, PPDPFL, ASB10, CAND2, LRRC2, SRRD, TBX1, RASA4, EEF1A2, MYO18B, TMOD4, STK25,
MYF5, LRRC66, XIRP2, TBX15, KCNJ11, PSMD3, NFE2L1, AGL, SLC8A3, USO1, E2F6, PACSIN3, TRIM72, CYB5R1, HIF1AN, MACROD1, PGM1, RAI1-AS1, USP13, TMEM38A, SCN4A, POPDC3, LMOD3, PLPP7, APOBEC2,
CUL5, PKIA, PTGES3L, TNNT1, MYOZ3, STRIT1, PRECSIT, NT5C1A, LBX1, RPP14, MYL11, ZNF106, DUSP29, GNPAT, LRRC47, MRPS18A, ART1, PYGM, GYS1, RYR1, MSS51, MIR1-1HG, TRIM63, MAFA, FNDC5,
GMPR, LINC01996, SH3BGR, RBM24, CUL4A, PHKA1, SMTNL2, CKM, TMEM143, TMEM38B, SLN, PROB1, TMEM201, IP6K3, CLTCL1, KLHL38, BTBD1, RRAGD, CCDC43, MYOT, C22orf39, SIX1, PSMC1, IDI2, MYLK2,
ZC3HC1, OPTN, UBR3, SOX9-AS1, PCBD2, TNNT3, COQ8A, FKBP3, DUSP26, NIPSNAP2, CCDC28B, MYOD1, PRKCQ, TNNI1, TMEM11, SLC29A2, LINC01563, C10orf71, PITX2, KLHL40, LINC02308, COPS3, RPL3L, ITIH6, PDLIM3,
ACVR2B-AS1, CUTC, MNAT1, TAF12-DT, JSRP1, ATP1B4, RPUSD4, BEST3, DUSP13B, POPDC1-AS1, P2RX6, ECPAS, LRRC30, ALPK3, UBE2D4, LRRC20, ANKRD39, NEB, SCN1B, CLIP1, TNNI2, ZYG11B, CFAP61, SNORA31B, MYPN,
UCP3, RAB12, MYBPC1, ADSL, KBTBD12, HEXIM2, SAMM50, PLCD4, PAX7, ASB8, HYAL4, TMEM233, CTDNEP1, ST3GAL3, AIMP2, FHL3, SMTNL1, CAPN3, MYADML2, YBX3, PRSS56, PARVB, NRAP, RNFT1-DT, MYBPC2,
TRIM54, KPNA4, CIROZ, RAD23A, CLCN1, ASB16, MYOZ1, EMC6, VPS4A, CNOT4, ANO5, UQCC6, NAA30, CACNA1S, PVRIG, BCL2L13, RAPSN, TTN, PRKAG3, CACNA2D1, NEU3, PYGO1, KCNA7, HOXC10, FEM1A,
STAC3, DNASE1L1, DCAF6, RGS9BP, LRRC38, CAV3, TRPT1, PDCD2L, EYA4, UBAC1, PHTF2, TXLNB, SPTB, SGCA, CHAF1B, ASB5, PITX3, TNNC2, UTP11, JPH1, CASQ1, RPP25L, TEAD4, UBE3A, UBFD1,
ABLIM2, TPM3, CMYA5, OBSCN, ATP2A1, TRDN, CDNF, FBXO10, CHRNB1, ANKRD23, ASB12, CIPC, PDE4DIP, SYNC, ZNF579, MAMSTR, SRPK3, PLA2G4C, PCNT, PRPH2, LINGO4, PHKB, SAR1B, OSBPL11, RNF123
